Organism: Homo sapiens
Source: ChEA3 tissue library, upper GI
Content: genes co-expressed with the factor in samples of this tissue

Co-expressed genes (300):
NF1P6 OR52N4 RP11-66N5.2 GNAI2P2 EIF3LP3 CALM1P2 RPSAP67 RP11-609L23.2 NLRP9P1 NKX2-5 RPS17P15 CTD-2224J9.8 KRT18P16 IGBP1P4 RPL35AP23 NPM1P42 ZNHIT1P1 RP11-1072C15.7 RP11-586E1.1 RP11-507K13.6 HAO1 CDRT15P5 RP11-115D7.3 IMMP1LP3 RP11-143N13.3
TUBB4BP2 LL0XNC01-16G2.1 RP11-100N3.2 RP6-166C19.22 NDUFS5P5 HNRNPCP10 RP11-60C6.3 OR7D1P RP11-466G12.2 FYTTD1P1 EEF1B2P5 ZNRF4 RP11-336N8.1 RP13-313G19.2 RPL13AP ZFAND6P1 XKR3 RPS26P49 CTC-461H2.3 NPS AC016772.4 KRT18P8 RP11-25P11.2 RP11-77P16.1 RPL34P3
RP11-474C8.3 RNF6P1 HNRNPKP5 RP11-497J7.1 RP11-681L4.2 IL4 SPMAP1 OR11H1 HMGB3P19 YBX1P9 SNRPGP20 RP11-589M4.2 VN2R1P OR10R3P OR2A2 SOD1P1 RP11-64C12.7 KRT18P46 AC025750.7 RP11-142L4.2 RPL36P20 THUMPD1P1 SUMO2P18 RP11-561N12.2 GVINP2
PRSS46P RP13-266I11.1 RP11-216M21.4 KRT8P43 SLC16A14P1 SSX9P HMGN1P7 CTD-2313N18.8 CST2 AC006326.3 NUDT19P4 OR4C50P LIN28AP2 COX5BP2 RP1-127B20.4 U82671.8 USP17L6P EIF4E2P2 RP11-536C10.21 IGBP1P5 RP4-668E10.3 KB-1090H4.2 RPSAP33 RP11-472F14.4 RPS2P41
RNASE13 MTND4LP26 RP11-340I6.5 RP11-210H10__A.1 MGAT2P1 RP13-977E11.1 TERF1P3 TMPOP1 SOX14 RP11-93H10.1 ZNF877P RPL39P26 MARK2P15 RP11-115A15.4 RP11-616K6.1 SLAMF1 CFHR5 FAM204CP RP11-21G20.4 RP11-75A9.1 RP11-588F10.1 AC010240.3 AC005588.2 IGLV3-12 UBE2V2P1
CTD-2102P23.1 CSN1S1 RP11-435O11.5 YBX2P1 FCER2 EIF3KP3 RPS26P56 NPM1P12 RP11-677O4.4 DGAT2L6 GMFB RP11-386B13.1 HEATR9 RP6-22P16.1 HSPA8P17 GOLGA6B OR11H5P RPL23AP26 AC073465.1 PRAMEF6 RP11-415I12.1 HMGB1P32 RP11-1057N3.2 RP11-350E12.6 RP11-44N17.1
GOLGA6L6 EI24P4 SPDYE14 RPS10P27 SLC45A2 RPL31P33 AF238380.8 FRG2JP TET1P1 KRT8P2 RP11-230C9.1 RP11-363H12.1 RFPL4B PNLIP RP13-362E11.3 MBD3L1 ARL2BPP6 RP11-74D7.1 MTND6P25 RPL23AP31 RP11-168P6.2 RP11-163O19.10 NEUROG2 RP11-552J9.12 PGAM1P13
RP11-66B24.3 RP3-455H14.1 RP11-18M17.1 DYTN USP17L18 ELL2P3 AMZ2P2 NABP1 AC004129.7 TRIM60P15 GPR32P1 CABP5 VN1R96P PSMC1P4 RP5-945F2.1 MED15P6 ESRRB RP11-222O23.1 OR52K2 AL590763.5 OR4G2P HAS1 OR10K2 RP11-492O8.1 DPPA3P2
CTBP2P5 RP11-526D8.7 GOLGA2P8 AC009963.6 RP11-665E10.1 AC008746.9 AL023875.1 VSTM1 WDR95P RP3-358H7.1 DEFB118 SAGE1 CCDC34P1 MRPL15P1 GPM6A RP13-577H12.3 CTD-2146O16.1 RPL7P52 DRD5P2 KLHL34 RP11-347C12.9 SLC34A1 CTD-2045M21.1 CHCT1 AC007563.4
RP11-397P13.7 KLLN RP11-204M4.1 RP11-521P1.1 ARL2BPP1 XXBAC-BPGBPG34I8.2 RP11-270B14.1 PRAMEF26 POU5F1P3 NEFMP1 MRPS18BP2 GAPDHP45 EIF4BP1 RP11-174C7.1 OR5F1 SENP7 RPSAP71 SPATA31D3 TATDN2P1 DUX4L12 AC005351.1 HTR3E HTATSF1P1 HMGB3P26 TMEM14DP
RPL23AP56 HSPE1P16 EPYC EYA1 PRSS1 AC004899.3 RP11-22C8.1 SLC22A14 COX5BP8 RP1-140K8.3 SRRM1P3 HMGN1P14 RPL9P33 OR5AZ1P PRCP RP11-764I5.1 TRBVB RP1-34L19.1 RP1-261D10.1 AC012497.2 ZNF414 RP3-428A13.1 RP11-137L10.5 TERF1P2 RP11-368M16.7
C11orf40 MEIOSIN RP11-179A10.2 RNFT1P3 PSAT1P1 CSN1S2AP AKAIN1 EOMES ZNF26 RP11-813P10.2 RP11-802H3.1 NKX3-1 NAMPTP2 NOG CRB1 OR2AH1P BOLA2P1 RPS3AP24 DUX4L33 RP11-154D6.2 BAP1 RP11-166J5.1 SLITRK2 RP11-486M3.2 PPM1N

Transcription factor: ZNF541 (zinc finger protein 541)
